Cell type: Hematopoietic stem cell progenitor cell, Bone
Species: Mus musculus
Database: CellMarker 2.0
Cell Ontology: CL:0000837
Papers: Single-cell analysis of mixed-lineage states leading to a binary cell fate choice. Nature 2016 (PMID 27580035)
Tissue: Bone
Condition: normal

Marker genes (9):
- Ikzf2 (IKAROS family zinc finger 2): single-cell sequencing (PMID 27580035)
- Gata2 (GATA binding protein 2): single-cell sequencing (PMID 27580035)
- Jun (Jun proto-oncogene, AP-1 transcription factor subunit): single-cell sequencing (PMID 27580035)
- Egr1 (early growth response 1): single-cell sequencing (PMID 27580035)
- Gfi1b (growth factor independent 1B): single-cell sequencing (PMID 27580035)
- Fos (Fos proto-oncogene, AP-1 transcription factor subunit): single-cell sequencing (PMID 27580035)
- Alox5 (arachidonate 5-lipoxygenase): single-cell sequencing (PMID 27580035)
- Gata1 (GATA binding protein 1): single-cell sequencing (PMID 27580035)
- Csf1 (colony stimulating factor 1 (macrophage)): single-cell sequencing (PMID 27580035)
